Organism: Homo sapiens
Source: Probes & Drugs

Targets (7):
- ALDH1A1 (aldehyde dehydrogenase 1 family member A1): biochemical pActivity 4.55
- HSD17B10 (hydroxysteroid 17-beta dehydrogenase 10): biochemical pActivity 4.4
- KDM4E (lysine demethylase 4E): biochemical pActivity 4.55
- POLB (DNA polymerase beta): biochemical pActivity 5.8
- ALOX15 (arachidonate 15-lipoxygenase): biochemical pActivity 4.9
- TGR: biochemical pActivity 4.35
- MAPT (microtubule associated protein tau): biochemical pActivity 4.75

Compound: PD232159
